Complement and Coagulation Cascades(Homo sapiens)
Homo sapiens, Harmonizome dataset WikiPathways Pathways 2014

Link: http://www.wikipathways.org/instance/WP558_r79680
Set type: pathway

Genes (51):
A2M, F8, VWF, FGB, KNG1, F7, PLAU, SERPING1, C1R, APOA2, C3AR1, BDKRB1, F12, F2, C7, F3, C9, CPB2, MASP2, SERPINA5, C2, F5, SERPINE1, SERPINC1, PROS1,
C1QB, MASP1, CD46, CR2, PLAT, PLG, THBD, C5AR1, F2R, SERPINA1, C1QA, C8G, KLKB1, SERPIND1, F10, F9, PLAUR, C1S, CR1, C1QC, SERPINF2, F13B, TFPI, C6, C3,
PROC
